Relations of Homo sapiens PAX8 in MSigDB transcription factor motif sets, through Pathway Commons

PAX8 controls expression of ABLIM3; ACADSB; ACTN1; AHCYL1; ALCAM; ATP1B4; ATP5MC1; BDNF; BEND4; BHLHE22; BNC2; CALD1; CAMK1D; CCDC24; CFAP20; CITED2; CLTC; CNTN6; DIO2; DLEU1; DLEU2; DLG2; DMD; DMXL2; DNAI1.
PAX8 controls expression of ELK4; ELMO3; EML1; FAM219A; FEZF2; GABRA1; GARIN1B; GGN; GPC4; GPR27; HIVEP1; HNRNPA0; HOXA9; HOXB4; HOXB5; HOXB7; HOXB8; HOXD12; HOXD8; HPN; HR; IARS1; IFT80; IGSF22; IKZF2.
PAX8 controls expression of IKZF5; JMJD1C; KCND3; KCNQ1DN; KLHL13; KTN1; LHFPL1; LMO3; LRMDA; LUC7L3; MAB21L2; MAN1C1; MAP2K5; MARCHF1; METTL26; MNT; MYBPC1; MYF5; MYO18A; NABP2; NECAB3; NEUROD6; NEUROG1; NKX2-8; NOL4.
PAX8 controls expression of NPM3; NR1D1; NRG1; NRGN; OLFM2; OSBPL7; PAK1IP1; PAPPA; PCDH7; PDZD7; PIK3R3; POU4F3; PPM1A; PPP2R2B; PTCH1; PUM2; PURA; RARB; RBM39; RELCH; RERG; RGS12; RHOBTB1; RHOQ; RNF220.
PAX8 controls expression of SH3GL3; SLC25A28; SMC4; SP6; SRPK2; SUPT16H; SVBP; TAF5; TANK; TCF7L2; TEK; TIA1; TMEM255A; TMTC2; TRERF1; TRIB1; TSHZ2; TSPAN2; TWIST1; UBE2N; WNT4; ZNF385B.
PAX8 has its expression controlled by CEBPA; CEBPB; CUX1; FOXD3; MTF1; NKX2-1; ONECUT1; SPI1; SPZ1; STAT4; STAT6; TEF; VDR; VSX1.